# PMC10315050-12920 2023 1588 MOESM2 ESM.pdf-21-ALK ALK

Organism: Homo sapiens
Source: Enrichr library Rummagene kinases
Set type: gene sets mined from supplementary tables of open-access papers
Resource: https://rummagene.com/

Genes (42):
EXOC6B, PCSK2, TMEM178A, FSHR, EML6, RPIA, CRNKL1, SLC32A1, SLC3A1, FASTKD5, ITPA, DHX35, BTBD3, CRACDL, ARHGAP25, BFSP1, HK2, KIF16B, USP34, ITCH, CCT4, ASAP2, NRXN1, TGFA, VWA3B,
CHAC2, CNGA3, BANF2, ZFP36L2, TMEM131, CEBPZ, COX4I2, CTNNA2, CMPK2, LTBP1, CFAP36, RALY, RALGAPA2, NLRC4, VRK2, TET3, DZANK1

Study: PMC10315050
